# KINSSHIP syndrome

Organism: Mus musculus
Source: Alliance of Genome Resources disease annotations
Evidence codes: IEA electronic annotation; TAS traceable author statement

A syndrome characterized by developmental delay, impaired intellectual development, seizures, mesomelic dysplasia, dysmorphic facial features, horseshoe or hypoplastic kidney, and failure to thrive that has material basis in heterozygous mutation in the AFF3 gene on chromosome 2q11.2.

Associated genes (1):
- Aff3 (AF4/FMR2 family, member 3): implicated, TAS (Aff3<tm1a(EUCOMM)Wtsi>) PMID:33961779 | implicated via orthology, IEA based on AFF3 (Hsa)

Identifier: DOID:0112383
Synonyms: AFF3-RELATED CONDITION; horseshoe KIdney, Nievergelt/Savarirayan mesomelic dysplasia, Seizures, Hypertrichosis, impaired Intellectual development, Pulmonary involvement; KINS; MESOMELIC DYSPLASIA, AFF3-RELATED; MESOMELIC DYSPLASIA, STEICHEN-GERSDORF TYPE
Parent terms: is a autosomal dominant disease; is a intellectual disability; is a epilepsy; is a syndrome; is a Developmental Disabilities; is a Mesomelic Dysplasia
